Organism: Candida dubliniensis CD36
Source: Gene Ontology annotations
Aspect: biological process
Evidence codes: IEA electronic annotation

Genes annotated directly (1):
- VPS41 (Vps41p): acts upstream of or within, IEA

GO term: endosomal vesicle fusion
The homotypic fusion of endocytic vesicles to form or add to an early endosome.
Identifier: GO:0034058
Synonyms: endosome vesicle fusion
Parent terms: is a vesicle fusion
